Organism: Drosophila melanogaster
Source: Alliance of Genome Resources disease annotations
Evidence codes: IEA electronic annotation

Associated genes (1):
- hop (hopscotch): marker via orthology, IEA based on JAK2 (Hsa)

Disease: bacterial gastritis
A gastritis that involves inflammation of the stomach lining caused by bacteria. The disease has symptom abdominal pain, has symptom indigestion, has symptom ulcer formation, has symptom abdominal bloating, has symptom nausea and has symptom vomiting.
Identifier: DOID:4033
Parent terms: is a bacterial infectious disease; is a gastritis
